Organism: Homo sapiens
Source: Enrichr library Rare Diseases AutoRIF Gene Lists
Set type: genes associated with a disease
Resource: https://amp.pharm.mssm.edu/geneshot/

Genes (100):
- NOS2 (nitric oxide synthase 2)
- CASP3 (caspase 3)
- BAD (BCL2 associated agonist of cell death)
- AQP4 (aquaporin 4)
- TG (thyroglobulin)
- CASP1 (caspase 1)
- CD274 (CD274 molecule)
- STAT3 (signal transducer and activator of transcription 3)
- CD68 (CD68 molecule)
- TNFRSF4 (TNF receptor superfamily member 4)
- STAT4 (signal transducer and activator of transcription 4)
- ICAM1 (intercellular adhesion molecule 1)
- POMC (proopiomelanocortin)
- APC (APC regulator of Wnt signaling pathway)
- ITGA4 (integrin subunit alpha 4)
- CCR4 (C-C motif chemokine receptor 4)
- TBX21 (T-box transcription factor 21)
- CXCR4 (C-X-C motif chemokine receptor 4)
- OLIG2 (oligodendrocyte transcription factor 2)
- BAX (BCL2 associated X, apoptosis regulator)
- CXCR2 (C-X-C motif chemokine receptor 2)
- CXCL12 (C-X-C motif chemokine ligand 12)
- CCL20 (C-C motif chemokine ligand 20)
- CXCL2 (C-X-C motif chemokine ligand 2)
- IL17A (interleukin 17A)
- AIF1 (allograft inflammatory factor 1)
- LIF (LIF interleukin 6 family cytokine)
- CD28 (CD28 molecule)
- MOG (myelin oligodendrocyte glycoprotein)
- CD19 (CD19 molecule)
- CTLA4 (cytotoxic T-lymphocyte associated protein 4)
- CD14 (CD14 molecule)
- IL21 (interleukin 21)
- CXCR3 (C-X-C motif chemokine receptor 3)
- CX3CR1 (C-X3-C motif chemokine receptor 1)
- PLP1 (proteolipid protein 1)
- GPI (glucose-6-phosphate isomerase)
- SOCS3 (suppressor of cytokine signaling 3)
- RHO (rhodopsin)
- CNTF (ciliary neurotrophic factor)
- BDNF (brain derived neurotrophic factor)
- FOXP3 (forkhead box P3)
- TNF (tumor necrosis factor)
- APP (amyloid beta precursor protein)
- CXCL10 (C-X-C motif chemokine ligand 10)
- CA2 (carbonic anhydrase 2)
- CD5 (CD5 molecule)
- RORC (RAR related orphan receptor C)
- HLA-DRB1 (major histocompatibility complex, class II, DR beta 1)
- CCR2 (C-C motif chemokine receptor 2)
- NGF (nerve growth factor)
- CD40 (CD40 molecule)
- TLR9 (toll like receptor 9)
- AHR (aryl hydrocarbon receptor)
- CCL5 (C-C motif chemokine ligand 5)
- REN (renin)
- C3 (complement C3)
- TLR4 (toll like receptor 4)
- CD69 (CD69 molecule)
- IL18 (interleukin 18)
- MBP (myelin basic protein)
- CCL4 (C-C motif chemokine ligand 4)
- MYD88 (MYD88 innate immune signal transduction adaptor)
- TGFB1 (transforming growth factor beta 1)
- CCL3 (C-C motif chemokine ligand 3)
- CCR7 (C-C motif chemokine receptor 7)
- IL17C (interleukin 17C)
- CXCL1 (C-X-C motif chemokine ligand 1)
- MIP (major intrinsic protein of lens fiber)
- IL10 (interleukin 10)
- HMOX1 (heme oxygenase 1)
- MPG (N-methylpurine DNA glycosylase)
- IL27 (interleukin 27)
- FAS (Fas cell surface death receptor)
- CCL2 (C-C motif chemokine ligand 2)
- CD44 (CD44 molecule (IN blood group))
- GFAP (glial fibrillary acidic protein)
- MSC (musculin)
- CCR1 (C-C motif chemokine receptor 1)
- PTGS2 (prostaglandin-endoperoxide synthase 2)
- APCS (amyloid P component, serum)
- CD4 (CD4 molecule)
- PDCD1 (programmed cell death 1)
- F2 (coagulation factor II, thrombin)
- TLR2 (toll like receptor 2)
- CSF3R (colony stimulating factor 3 receptor)
- IL23A (interleukin 23 subunit alpha)
- SRC (SRC proto-oncogene, non-receptor tyrosine kinase)
- NLRP3 (NLR family pyrin domain containing 3)
- CCR6 (C-C motif chemokine receptor 6)
- EPO (erythropoietin)
- CCR5 (C-C motif chemokine receptor 5)
- STAT6 (signal transducer and activator of transcription 6)
- ICOS (inducible T cell costimulator)
- MTOR (mechanistic target of rapamycin kinase)
- STAT1 (signal transducer and activator of transcription 1)
- CD1D (CD1d molecule)
- CD80 (CD80 molecule)
- CD86 (CD86 molecule)
- RAG2 (recombination activating 2)

Set: Allergic encephalomyelitis
